Organism: Mus musculus
Source: Enrichr library MGI Mammalian Phenotype 2017
Set type: genes associated with a phenotype

Genes (13):
Hjv, Hbb, Hyal2, Slc40a1, Ireb2, Add2, Ank1, Spta1, Hpx, Hp, Klf1, Hk1, Sptb

Gene set: MP:0010375 increased kidney iron level
